Organism: Sus scrofa
Source: Gene Ontology annotations
Aspect: cellular component
Evidence codes: IBA biological aspect of ancestor; IEA electronic annotation; ISS sequence or structural similarity

Genes annotated directly (2):
- CAPN3 (calpain 3): located in, ISS
- MYH7 (myosin heavy chain 7): located in, ISS; IEA

Genes annotated directly: located in, IEA (25):
MYH11 MYH4 SCO2 LRRC10 LMOD1 MYOD1 DMD NRAP MYH13 KCNJ8 ACTG1 VCL LMOD2 ABRA MYH7B MYH2 TMOD1 SCO1 MYH15 MYH8 LOC100736765 MYH3 MYH1 PLEC ABLIM2

Genes annotated directly: is active in, IBA (4):
- A0A8W4FN58
- MYL7 (myosin light chain 7)
- MYL9 (myosin light chain 9)
- TWF2 (twinfilin actin binding protein 2)

Further genes annotated to more specific terms (136):
- A0A5G2QZ41
- A0A5G2R996
- ACTA1 (actin alpha 1, skeletal muscle)
- ACTC1 (actin alpha cardiac muscle 1)
- ACTN1 (actinin alpha 1)
- ACTN2 (actinin alpha 2)
- ACTN3 (actinin alpha 3)
- ACTN4 (actinin alpha 4)
- ADPRHL1 (ADP-ribosylhydrolase like 1)
- AHNAK (AHNAK nucleoprotein)
- AKAP4 (A-kinase anchoring protein 4)
- ANKRD2 (ankyrin repeat domain 2)
- ANKRD23 (ankyrin repeat domain 23)
- ARF1 (ADP ribosylation factor 1)
- ARHGEF25 (Rho guanine nucleotide exchange factor 25)
- ATP2B4 (ATPase plasma membrane Ca2+ transporting 4)
- BAG3 (BAG cochaperone 3)
- BMP10 (bone morphogenetic protein 10)
- C10orf71
- CACNA1S (calcium voltage-gated channel subunit alpha1 S)
- CAPZB (capping actin protein of muscle Z-line subunit beta)
- CASQ1 (calsequestrin 1)
- CASQ2 (calsequestrin 2)
- CAVIN4 (caveolae associated protein 4)
- CFL2 (cofilin 2)
- CMYA5 (cardiomyopathy associated 5)
- CSRP1 (cysteine and glycine rich protein 1)
- CSRP2 (cysteine and glycine rich protein 2)
- CSRP3 (cysteine and glycine rich protein 3)
- CTNNB1 (catenin beta 1)
- DCTN4 (dynactin subunit 4)
- DES (desmin)
- DNAJB4 (DnaJ heat shock protein family (Hsp40) member B4)
- DST (dystonin)
- FBP2 (fructose-bisphosphatase 2)
- FBXL22 (F-box and leucine rich repeat protein 22)
- FBXO32 (F-box protein 32)
- FKBP1B (FKBP prolyl isomerase 1B)
- FRG1 (FSHD region gene 1)
- FRMD4B (FERM domain containing 4B)
- FXR1 (FMR1 autosomal homolog 1)
- GGPS1 (geranylgeranyl diphosphate synthase 1)
- HRC (histidine rich calcium binding protein)
- HSPB1 (heat shock protein family B (small) member 1)
- IGFN1 (immunoglobulin like and fibronectin type III domain containing 1)
- ILK (integrin linked kinase)
- ITGB1BP2 (integrin subunit beta 1 binding protein 2)
- JPH1 (junctophilin 1)
- JUP (junction plakoglobin)
- KAT2B (lysine acetyltransferase 2B)
- KCNN1 (potassium calcium-activated channel subfamily N member 1)
- KCNN2 (potassium calcium-activated channel subfamily N member 2)
- KCNN3 (potassium calcium-activated channel subfamily N member 3)
- KLHL40 (kelch like family member 40)
- KLHL41 (kelch like family member 41)
- KRT19 (keratin 19)
- KRT8 (keratin 8)
- KY (kyphoscoliosis peptidase)
- LDB3 (LIM domain binding 3)
- LMAN1 (lectin, mannose binding 1)
- LRRC39 (leucine rich repeat containing 39)
- MMP2 (matrix metallopeptidase 2)
- MTM1 (myotubularin 1)
- MTMR12 (myotubularin related protein 12)
- MYBPC1 (myosin binding protein C1)
- MYBPC2 (myosin binding protein C2)
- MYBPC3 (myosin binding protein C3)
- MYBPH (myosin binding protein H)
- MYBPHL (myosin binding protein H like)
- MYL3 (myosin light chain 3)
- MYL4 (myosin light chain 4)
- MYO18B (myosin XVIIIB)
- MYOM1 (myomesin 1)
- MYOM2 (myomesin 2)
- MYOM3 (myomesin 3)
- MYOT (myotilin)
- MYOZ1 (myozenin 1)
- MYOZ2 (myozenin 2)
- MYOZ3 (myozenin 3)
- MYPN (myopalladin)
- MYZAP (myocardial zonula adherens protein)
- NBR1 (NBR1 autophagy cargo receptor)
- NEB (nebulin)
- NEBL (nebulette)
- NEXN (nexilin F-actin binding protein)
- OBSCN (obscurin, cytoskeletal calmodulin and titin-interacting RhoGEF)
- PALLD (palladin, cytoskeletal associated protein)
- PARVA (parvin alpha)
- PARVB (parvin beta)
- PDLIM1 (PDZ and LIM domain 1)
- PDLIM2 (PDZ and LIM domain 2)
- PDLIM3 (PDZ and LIM domain 3)
- PDLIM4 (PDZ and LIM domain 4)
- PDLIM5 (PDZ and LIM domain 5)
- PDLIM7 (PDZ and LIM domain 7)
- PGM5 (phosphoglucomutase 5)
- POLR2M (RNA polymerase II subunit M)
- PPP1R12A (protein phosphatase 1 regulatory subunit 12A)
- PPP2R5A (protein phosphatase 2 regulatory subunit B'alpha)
- PPP3CB (protein phosphatase 3 catalytic subunit beta)
- PVALEF (parvalbumin like EF-hand containing)
- PYROXD1 (pyridine nucleotide-disulphide oxidoreductase domain 1)
- RYR1 (ryanodine receptor 1)
- RYR2 (ryanodine receptor 2)
- RYR3 (ryanodine receptor 3)
- SCN3B (sodium voltage-gated channel beta subunit 3)
- SMN1 (survival of motor neuron 1, telomeric)
- SMPX (small muscle protein X-linked)
- SPTAN1 (spectrin alpha, non-erythrocytic 1)
- SPTBN1 (spectrin beta, non-erythrocytic 1)
- SQSTM1 (sequestosome 1)
- SRI (sorcin)
- STUB1 (STIP1 homology and U-box containing protein 1)
- SVIL (supervillin)
- SYNC (syncoilin, intermediate filament protein)
- SYNE2 (spectrin repeat containing nuclear envelope protein 2)
- SYNPO2 (synaptopodin 2)
- SYNPO2L (synaptopodin 2 like)
- TCAP (titin-cap)
- TMOD2 (tropomodulin 2)
- TMOD3 (tropomodulin 3)
- TMOD4 (tropomodulin 4)
- TNNC1 (troponin C1, slow skeletal and cardiac type)
- TNNC2 (troponin C2, fast skeletal type)
- TNNI1 (troponin I1, slow skeletal type)
- TNNI2 (troponin I2, fast skeletal type)
- TNNI3 (troponin I3, cardiac type)
- TNNT1 (troponin T1, slow skeletal type)
- TNNT2 (troponin T2, cardiac type)
- TNNT3 (troponin T3, fast skeletal type)
- TRIM32 (tripartite motif containing 32)
- TRIM54 (tripartite motif containing 54)
- TRIM63 (tripartite motif containing 63)
- TUFT1 (tuftelin 1)
- UNC45B (unc-45 myosin chaperone B)
- XIRP2 (xin actin binding repeat containing 2)

GO term: myofibril
The contractile element of skeletal and cardiac muscle; a long, highly organized bundle of actin, myosin, and other proteins that contracts by a sliding filament mechanism.
Identifier: GO:0030016
Parent terms: is a contractile muscle fiber
Child terms with annotated genes: sarcomere (143); myofilament (20); costamere (7); cardiac myofibril (5)
